Organism: Homo sapiens
Source: Alliance of Genome Resources disease annotations
Evidence codes: IAGP association of genotype and phenotype; IEA electronic annotation

Associated genes (1):
- WDR72 (WD repeat domain 72): implicated, IAGP | implicated via orthology, IEA based on Wdr72 (Mmu)

Disease: amelogenesis imperfecta hypomaturation type 2A3
An amelogenesis imperfecta caused by homozygous mutation in the WDR72 gene.
Identifier: DOID:0110061
Synonyms: AI2A3; amelogenesis imperfecta hypomaturation type IIA3; amelogenesis imperfecta type IIA3; WDR72-RELATED DISORDER
Parent terms: is a autosomal recessive disease; is a Amelogenesis Imperfecta Hypomaturation Type
